Organism: Homo sapiens
Source: Probes & Drugs

Targets (5):
- CASP3 (caspase 3): biochemical pActivity 5.92
- MAPT (microtubule associated protein tau): biochemical pActivity 5.45
- SENP6 (SUMO specific peptidase 6): biochemical pActivity 5.78
- SENP7 (SUMO specific peptidase 7): biochemical pActivity 5.78
- SENP8 (SUMO peptidase family member, NEDD8 specific): biochemical pActivity 5.76

Compound: PD226147
